GO term: nuclear chromosome segregation
Species: Gallus gallus
Database: Gene Ontology annotations
Description: The process in which genetic material, in the form of nuclear chromosomes, is organized into specific structures and then physically separated and apportioned to two or more sets. Nuclear chromosome segregation begins with the condensation of chromosomes, includes chromosome separation, and ends when chromosomes have completed movement to the spindle poles.
Identifier: GO:0098813
Parent terms: is a chromosome segregation
Child terms with annotated genes: sister chromatid segregation (100); meiotic chromosome segregation (42); spindle elongation (9); chromosome movement towards spindle pole (3); metaphase chromosome alignment (59)
Aspect: biological process
Evidence codes: IBA biological aspect of ancestor; IEA electronic annotation

Genes annotated directly (4):
- KLHDC8B (kelch domain containing 8B): involved in, IBA; IEA
- ESPL1 (extra spindle pole bodies like 1, separase): involved in, IEA
- TTK (TTK protein kinase): involved in, IEA
- WAPL (WAPL cohesin release factor): involved in, IEA

Further genes annotated to more specific terms (146):
RNF212, A0A8V0ZMC9, NSL1, C1orf146, HORMAD1, SKA3, CEP192, A0A8V0ZUU8, CHMP7, AKAP8, A0A8V0XL70, TRAPPC12, SGO1, CCDC61, MEI4, WASHC5, CDCA9, SPICE1, CDT1, SPDL1, LATS1, TRIP13, A0A8V1AD62, BECN1, KIF23,
CHMP4C, H3-3B, INCENPL, KIF4B, DMC1, MEIKIN, KIF18A, RB1, INO80, RRS1, MND1, RAB24, CDCA8, NCAPD3, ABRAXAS1, VPS4A, KNTC1, PRICKLE1, MAPRE1, NUDC, TOP2B, WRAP73, FANCD2, LOC101747338, NCAPH,
A0A8V0XNL9, KIF14, SEH1L, KIF11, DIS3L2, M1AP, KIF20B, CENPQ, CCDC36, ZW10, SMC3, TPX2, CENPC, RACGAP1, CHMP3, NDC80, NCAPD2, SGO2, SPATA22, AAAS, KLHL22, CDC23, MEIOC, PTEN, BCCIP,
NCAPG2, PIBF1, DDB1, CHMP2B, PTTG2, SYCE2, CLASP2, SUN1, CEP57, MAP10, NUSAP1, AKAP8L, KNL1, CUL3, KIF2A, NUF2, LOC121107213, KIF12, UHRF1, DCTN2, MIS12, CHMP2A, ABRAXAS2, LOC107057197, PHF13,
CHMP5, LOC424111, KIF18B, TEX14, LOC121107214, CENPF, VPS4B, NUP62CL, MZT1, ZNF207, INCENP, KNSTRN, NCAPG, CHMP1B, TERB1, RAN, RAB11A, SHOC1, PLK1, SYCE3, PINX1, NCAPH2, SPC25, TOP2A, FBXO47,
LSM14A, CENPI, NAIF1, MAJIN, MAP1S, SMC2, PRC1, LOC429032, SYCP1, CHAMP1, CCDC66, SMC4, GOLGA2, DCAF13, HORMAD2, CENPE, EML3, TEX11, STAG2, ARHGEF10, PSMC3IP
